Compound: PD228926
Species: Homo sapiens
Database: Probes & Drugs

Targets (4):
- ATG4B (autophagy related 4B cysteine peptidase): biochemical pActivity 5.0
- PLA2G1B (phospholipase A2 group IB): biochemical pActivity 5.04
- ALDH1A1 (aldehyde dehydrogenase 1 family member A1): biochemical pActivity 5.2
- RORC (RAR related orphan receptor C): biochemical pActivity 4.9
